Relations of Homo sapiens TCF24 in curated interaction databases, through Pathway Commons

TCF24 interacts with LINC00839 (BioGRID) [PMID 30631154]; MAGEC3 (IntAct/BioGRID) [PMID 32296183]; TCF3 (BioGRID) [PMID 22354994]; TCF4 (IntAct/BioGRID) [PMID 25609649, 28514442, 32296183, 33961781].